Organism: Homo sapiens
Source: ChEA3 tissue library, lung
Content: genes co-expressed with the factor in samples of this tissue

Co-expressed genes (300):
CIC, SYMPK, SAMD4B, EP400, PRR12, SUPT5H, KMT2D, SETD1B, HNRNPUL1, SRCAP, ATXN2L, CNOT3, KAT2A, MTA1, GIGYF1, SF1, FUS, SIPA1L3, HNRNPL, POM121, CPSF7, ZC3H18, ACIN1, KDM5C, ANAPC2,
REXO1, PAK4, TRRAP, SEC16A, ERF, ATN1, TMEM94, USF2, PCNX3, FBRS, SETD1A, PHRF1, CLASRP, CPSF1, DHX38, RAB11FIP3, MBD6, PRRC2A, SUPT6H, ACTN4, CAPN15, PELP1, HCFC1, DOT1L, SRRM2,
SCRIB, SH2B1, GSK3A, CEP170B, ZMIZ2, INTS1, AKT2, ULK1, PKD1P1, MEGF8, PILRB, MDC1, BAG6, UBTF, GCN1, YJEFN3, NCOR2, RAI1, CHD3, CUEDC1, TNK2, KIFC2, RNF44, FBRSL1, AP3D1,
LAMA5, LENG8, ZNF768, LARP1, ASXL1, ANKRD52, ASIC3, ATXN7L3, CIZ1, PRRC2B, PKN3, KCTD15, ZNF609, ILF3, SFSWAP, RABL6, SCAF1, CRAMP1, DMPK, ZNF512B, TET3, CDC42BPB, SRRT, SMARCD1, SMPD4,
PRR22, MED25, MAP3K10, SMG9, CCAR2, SBNO2, MLLT1, MGRN1, TNRC18, TSC2, TAF4, TENT4A, UBQLN4, RP4-816N1.8, HDAC7, KIFC3, FOXK2, POM121C, ATP2A2, PLEKHG2, WIZ, BRF1, CAD, JADE2, ZBTB7B,
HIRA, MYO18A, IGF1R, TATDN2, SGSM2, SETD5, HERC2, LMTK2, ZNF592, RNF40, SNRNP70, DLG5, DHX34, BLTP2, HECTD4, NPHP4, EME2, UPF1, TAOK2, ENGASE, FSCN2, CNOT12, ZNF316, CCDC97, ABR,
KHSRP, PHKA2, HNRNPA3, FBXL19, CLUH, ARHGEF11, SLC26A1, XRCC3, CYTH2, FBL, DDX39B, NCOA6, INF2, CPT1B, ARHGAP39, ARHGAP33, SMCR8, HUWE1, GAK, MLLT6, BCL9L, SYNGAP1, ZNF598, MAPK8IP3, PABPC1L,
RP11-958N24.1, AP2A2, MAST2, SNRNP200, CREBBP, STAG3L5P, LMTK3, ARFGAP1, BAZ2A, TAF1C, MZF1, U2AF2, HERC2P2, CLPTM1, IQSEC2, GRAMD1A, INPPL1, VARS2, DDX23, TAF15, SLC38A10, MAMDC4, PACS1, NEURL4, CDC25B,
SRC, CABIN1, ATP13A1, CSNK1D, PRPF8, ZNF865, MC1R, RBM10, INPP5E, MCM3AP, ZFP41, RP11-1212A22.1, TBC1D10B, SLC4A2, CHERP, GRIPAP1, ZZEF1, PPP1R16A, CCDC85C, SUGP2, PTPRF, CCDC57, GSE1, DMWD, RP11-2C24.9,
PHF2, PLCG1, HNRNPUL2-BSCL2, CLN6, ZBTB12, ZNF783, ASPNAT, SMC1A, ANO8, SMARCC2, ZC3H4, PHC1P1, EHBP1L1, CTC-360G5.8, ZNF282, ENTR1, NPIPA1, RAB35, SBF1, GIT1, RP11-274B21.4, CLCN7, NPLOC4, PPP1R26, LSM14B,
AL589743.1, ENTPD6, PKD1P6, PTBP1, STRN4, PLEC, BAHCC1, UBAP2L, RP11-206L10.2, PLEKHH3, SOX12, ARHGAP35, POLRMT, MTOR, AC024937.6, ZCCHC14, H2AB3, MICAL3, PKD1, PI4KA, NSD2, WDR62, MAML1, ZNF692, FAM193A,
EIF4G1, CLK2, ARID1A, SPINDOC, PCED1A, POLE, MPRIP, MED12, TOMM40, TNRC6A, SENP3, AKAP1, AMH, PATZ1, MLXIP, PATL1, MAP3K11, TRAF4, NUMA1, SLC45A4, PRPF19, EPB41L1, CICP14, PDXK, TPCN1

Transcription factor: KMT2B (lysine methyltransferase 2B)
